lipase activity
Homo sapiens, Gene Ontology annotations

Catalysis of the hydrolysis of a lipid.

Identifier: GO:0016298
Parent terms: is a hydrolase activity, acting on ester bonds
Child terms with annotated genes: sterol ester esterase activity (8); triacylglycerol lipase activity (24); monoacylglycerol lipase activity (20); galactolipase activity (1); diacylglycerol lipase activity (12); phospholipase activity (114)
Aspect: molecular function
Evidence codes: IBA biological aspect of ancestor; IDA direct assay; IEA electronic annotation; TAS traceable author statement

Genes annotated directly (8):
- AADAC (arylacetamide deacetylase): enables, TAS PMID:11481320
- ABHD11 (abhydrolase domain containing 11): enables, IDA PMID:32579589
- DAGLB (diacylglycerol lipase beta): enables, IDA PMID:14610053; IEA
- FAM135A (family with sequence similarity 135 member A): enables, IBA
- FAM135B (family with sequence similarity 135 member B): enables, IBA
- LIPA (lipase A, lysosomal acid type): enables, IDA PMID:1718995; IEA
- LYPLA1 (lysophospholipase 1): enables, IDA PMID:24682756
- PNLIP (pancreatic lipase): enables, IDA PMID:25862608; IEA

Genes annotated directly: enables, IEA (14):
- LCAT (lecithin-cholesterol acyltransferase)
- LDAH (lipid droplet associated hydrolase)
- LIPC (lipase C, hepatic type)
- LIPE (lipase E, hormone sensitive type)
- LIPF (lipase F, gastric type)
- LIPG (lipase G, endothelial type)
- LIPH (lipase H)
- LIPI (lipase I)
- LPL (lipoprotein lipase)
- NOTUM (notum, palmitoleoyl-protein carboxylesterase)
- PLA1A (phospholipase A1 member A)
- PLB1 (phospholipase B1)
- PNLIPRP2 (pancreatic lipase related protein 2 (gene/pseudogene))
- PNLIPRP3 (pancreatic lipase related protein 3)

Genes annotated directly: enables, IBA; IEA (4):
LIPJ, LIPK, LIPM, LIPN

Shown not to apply (2):
LYPLAL1 PNLIPRP1

Further genes annotated to more specific terms (113):
PITPNM3 PLCB2 PLA2G4A PNPLA7 PLA2G2C FAAH SEC23IP PLCE1 PLD2 PLCH1 PLCG2 PLA2G2A PLD1 PHOSPHO1 ENPP7 GPLD1 PLAAT5 ABHD6 PNPLA8 PLA2G2D GDPD2 ABHD1 PNPLA6 CCR5 PLCD1
PLAAT3 GDE1 PLAAT4 ABHD5 GDPD4 EPHX1 ENPP2 DDHD1 CCL5 PLAAT2 PLA2G3 ABHD12 PLCB3 PLCD3 SGMS1 PLAAT1 ABHD15 SGMS2 PLCL2 PLCB1 SMPD4 ABHD16B PLA2G6 PLCL1 PLA2G5
PLCH2 CEL PDIA3 ABHD4 CHRM1 BDKRB2 OC90 PLA2G10 PLA2G1B ABHD12B PNPLA2 PLA2G2E GDPD3 PNPLA4 PLCZ1 CHRM3 NCEH1 PRDX6 PNLIPRP1 PLCB4 ASPG PLA2G4D PLA2G12B PROCA1 MGLL
PLA2G2F CCR1 PLA2G7 SMPD3 DGAT1 SMPD2 PLD6 CES2 ABHD8 ABHD16A PLA2G4E PLA2G4F CHRM5 PLBD2 PLA2G4C SMPD1 PLA2G15 LYPLAL1 ABHD3 NAPEPLD F2RL2 DDHD2 PGAP6 PLCD4 ABHD2
PNPLA5 PLCG1 LYPLA2 LGALS13 PLA2G12A EDNRA PLA2G4B PNPLA3 SMPDL3B DAGLA GDPD1 CES1 GDPD5
